Regulon: AT2G20110 binding targets
Species: Arabidopsis thaliana
Database: Plant Cistrome DAP-seq (O'Malley et al. 2016)
Family: CPP
Product: Tesmin/TSO1-like CXC domain-containing protein
GEO sample: GSM1925273
Assay: DAP-seq on native, methylated leaf genomic DNA
Peaks: 6400
Target rule: peak summit from 1,000 bp upstream to 200 bp downstream of the gene start

Genes with a peak near their start (2229):
AT5G40450, AT2G23820, AT3G44100, ZDS, AT5G02690, ERF4, AT1G18470, ECT10, AT2G26810, AT1G36060, IPT9, RIBA2, VAMP724, GRP9, NPQ6, AT3G19515, AT2G33760, AT2G24030, AT4G05060, SPT42, MYB83, PFD5, AT5G25820, AT2G21655, GAD3,
CYP702A1, HXK3, OTS2, HCF244, GTE6, AT5G66658, AT1G17860, AT5G54569, AT4G14104, AT4G04630, AT3G27331, AT2G18090, APR1, AT4G15460, NGA4, scpl21, AT4G08876, AT5G02940, AT3G23060, AT4G17590, AT2G40233, AT5G54340, AT5G42310, ROT4, AT3G03280,
nPAP, AT2G20050, UBA1A, IPP1, AT2G03410, AT4G20320, AT5G28720, ARK3, CYP708A2, AT4G15470, MYB70, AT1G33055, AT1G31730, AT1G49000, AT4G14780, AT3G44713, AT5G21960, RPL12-B, AT3G29255, MIRO1, AT3G18330, AT1G60760, AT5G44400, AT4G00955, UGT71D1,
AT5G63087, AT2G16835, AT4G06536, MBF1B, AT1G32570, ZAT, AT5G37150, AT4G31270, AT3G57310, AT3G46901, AT5G28295, AT4G22960, AGK2, AT1G27860, G3Pp1, GBF6, AT3G58670, AT3G57400, CYP78A9, AT3G57450, AT5G42960, HON5, TRX2, AT4G14160, AT1G77260,
AT5G66800, AT3G57170, EXPB1, AT3G17340, RAD23D, IKU1, AT2G34800, AT2G36026, CPN60A, AT3G62180, PEN1, AT2G44581, AT3G05975, PBS3, AT4G11930, AT1G20940, AT1G62610, PUB13, LCR38, HB-2, AT5G15270, AT2G17680, AT5G25270, MIR866, AT5G60720,
TAF5, AGL102, AT2G38890, AT5G16120, AT3G19520, AT1G47480, AT3G17480, AT5G24200, AT1G26620, AT1G27750, AT2G19290, AT3G43180, APO1, AAO3, AT1G52430, AT5G46230, AT1G53210, AT2G16040, ICK6, MDAR4, AT2G41130, ERF11, OBE2, AT4G18380, MIR159c,
AT1G13490, MYB112, WRKY9, PHB6, AT4G18810, AT2G14095, AT1G61200, AT5G03850, AT1G45231, FSD2, AT2G16660, AT1G76980, AT4G01700, AGL23, SEU, AT5G06180, AT5G50330, AT1G62770, AT2G16015, AT1G47730, AT5G48460, AT1G78480, TRM7, RPN1B, AT3G46710,
AT5G11090, AT3G04190, AT2G14910, AT5G48050, CLASP, GH3.3, AT5G09975, BGAL5, RECQSIM, AT1G48080, AT4G37950, AT5G59360, AT2G44250, AT3G26800, AT1G48190, CPL3, PLA2A, AT5G48020, AT1G51320, AT4G12405, J11, AT5G02950, PIL5, AT1G76880, PIRL9,
AT3G51650, P58IPK, HPT1, AT1G47740, AT5G09755, AT1G67570, AT5G55970, AT1G70080, GRP-3, AT5G45240, WRKY60, AT2G27240, AT5G37520, AT2G38690, EXT6, CLPC1, BR6OX2, VHA-A1, EMB2763, AT3G55820, AT1G03660, AT4G34330, HTA11, AT1G31040, AT5G33330,
UBC13, DAYSLEEPER, AT1G67420, J2, AT5G56240, AT1G17410, AT3G60210, AT2G17300, AT5G40710, AT3G44820, AT1G33770, AT2G23171, AT2G20463, AT5G04010, AT4G32860, AT4G34500, AT4G08875, AT4G37210, AT1G32928, AT4G16660, AT1G70518, AT1G75230, LRR XI-23, AT4G15810, AT3G61660,
AT1G49050, AT4G35370, AT3G24790, AT2G35680, RVE1, AT3G02500, AGT, AT2G01023, MRB1, HEXO3, CIPK5, AT2G23970, BARS1, AT5G59140, MEE31, Cand2, SAG21, LCR73, PERK4, FVE, AT5G37470, AT4G17790, AT2G03390, AT5G42460, AT5G43401,
ERD2, AT5G40981, AT3G60710, AT2G28580, AT3G45580, NPC3, AT2G46780, LHCB2.2, TUB3, SDG25, AT2G21340, CSLD2, PHT2;1, WRKY74, AT3G27880, AT5G46060, CYCD2;1, GUS3, IRT1, NRPD2A, AT5G66670, AT5G40150, CYP706A7, AT3G01710, PROPEP3,
SUC2, AT5G22520, AHP2, TCP8, CYP94C1, AT5G65040, AT2G16860, SFR6, AT3G23200, Hop3, GSA1, SUMO3, AT1G04890, AT1G47920, GTR1, IAA31, AT2G15325, VPS2.2, AT4G09810, AT5G63620, AT3G25680, AT3G42870, AT3G55810, TUB2, AT2G35250,
AT1G52347, AT1G58110, ORTHL, RGF4, AT1G07135, AT3G45245, LCR40, PP2-B4, Hsp81.4, AT4G10130, AT3G59070, AT4G09340, AAP1, AT1G31130, sks7, AT3G17265, AT1G32880, AT3G43840, MPK10, PGM2, GH9C2, RPN1A, AT5G61660, GA2OX6, AT1G63530,
CLH2, APK, GL2, AGP12, AT5G35510, AT5G04680, AT2G46000, KCS17, AT2G07042, AT3G20450, AT4G01580, AT2G30220, AT5G41630, AT5G56260, RALFL34, PP2-A3, AT1G50340, AT4G04460, AT4G08230, AT1G49790, EMB3142, DHNAT2, MOR1, GRF3, AT3G43740,
VPS2.1, AT3G03980, GER1, AT1G66630, AT1G76705, AT4G27890, AT1G12330, ERF10, AT5G58020, NRT1.5, LCBK1, AT1G70900, AT4G00755, PUM1, WR3, CLE11, AT5G38750, AT5G54050, BRM, ABCA4, AT5G17340, PFK6, MBD13, LEJ2, AT3G16080,
RALF1, AT4G02340, VPS46.2, PI-4KBETA2, AT3G25640, PLPB, AT5G38340, PNG1, U4.2, AT5G51105, TRB1, AT2G16505, AT4G38650, ALDH2C4, SHA1, bZIP23, DD46, AT1G36622, AT1G17744, NIP1, AT5G42235, AT5G18710, AT4G24200, AT1G32260, RCY1,
AT1G53430, AT2G21570, AT1G57700, AT1G10490, AT5G47980, AT3G47920, FBR12, TOR1, AT2G13295, AT1G47380, AT4G23740, FLP1, AT2G34350, AT3G12460, AT4G10490, AT2G24330, AT5G04270, SARK, WRI1, AT5G13825, MAKR5, SCAMP4, NF-YA7, EME1B, RECQ4B,
AT5G40860, MDH, AT1G80450, AT5G38840, TT16, HAC2, PTR6, GLK2, LOG9, AT5G46820, PLR1, RIK, AT2G01240, AT3G22104, AT1G54440, AT5G32470, HON4, GSH1, RLP42, AT5G42370, VIM4, AT1G53035, ATSYP24, AT4G12140, RGE1,
AT5G37380, IGMT2, AT1G59675, AT4G04880, AT2G25050, AT5G50423, AT2G04790, AT3G09735, emb1273, AT2G25190, ATHM2, AT3G60990, AT5G28491, AT2G46787, RHS17, AT3G27990, AT1G61150, AT1G54385, AT4G22320, EMB2745, ECT1, STE1, LYM2, AT5G13830, AT3G23160,
AT1G42440, AT3G49030, AT2G18630, AT5G62550, AT5G60160, AT5G10210, AT1G33020, AT1G72860, AT5G13360, AT1G65845, AT5G25940, ABO3, IND, AT2G22320, AT2G32487, WRKY10, FRU, NIP4;2, ICR1, AT2G18220, AT2G05635, AT3G12050, AT3G29630, AT1G56415, IMPA-4,
AT5G19175, UBP10, AT5G12420, ERF3, TET5, NEET, AT2G16890, GPT2, AT2G20605, AT2G14000, DMS11, AT1G37162, AT1G68185, AT5G23250, AT3G13370, AT5G42957, AT3G43833, AT5G41650, AT4G00880, AT3G25480, AT5G28823, AT4G14105, EXPA15, CSN6B, AT5G66950,
EDA32, LBD10, RLK902, AT5G44770, AT1G54445, AT3G29075, AT5G43920, AT3G55490, ASG1, ACBP5, AT2G15980, AT1G61160, MAG2, AAE16, LRB3, SKP2A, G4, RABA2D, AT1G77310, AT5G63220, AT4G13530, AT1G30820, AT5G09460, AT4G24630, AT5G44550,
AT1G51570, BT1, AT1G72250, MYB77, AT2G13690, AT5G39895, IRE, AT2G16460, AT1G66000, NIG, AT2G40720, GRF11, CPD, AT1G56400, AT1G19880, WOX8, AT2G04925, AT1G58060, LCR37, ADS1, AGL62, CHX24, AT2G05590, AT4G23670, AT1G31920,
TIP2;2, AT4G09100, AT3G45570, AT5G20550, GA3, AT3G44830, IDD2, BRC1, MYB1, AT5G39670, AT3G60440, AT3G24465, WPP1, AT3G03272, APS2, UBP23, AT5G09463, AT3G30247, AT4G15430, AT1G70220, GS2, AT1G48010, AT1G77270, AT2G35260, AT1G43900,
UND, AT1G75370, HSFA1D, GATA29, AT4G20980, ATSYTF, AT1G68360, AT5G17580, AT3G05000, AT1G59535, AT1G03710, AT4G15060, AGD5, AT1G76480, RLP1, AT2G23093, AT4G36791, TAR2, AT3G42155, AT1G02965, AT4G08380, AT1G57730, AT3G12340, OSB3, AT5G38212,
AT3G15470, KP1, ELM1, FTA, AT5G47070, XLG3, MIR319b, GC6, CYP76C1, AT3G47140, AT5G28500, MYC2, FUS9, MOS2, DFL1, AT2G05310, AT1G34270, AT1G25260, AT2G18560, AT2G36560, AT5G24600, AT5G48590, AT1G52343, AT5G49120, LCR42,
PIP1;4, AT4G10080, AT1G51580, APK1A, SEN1, AT2G01330, AT3G27610, CRK1, RGP2, HO4, AT2G04230, AT5G18610, RING1A, FEI2, AT3G58760, AT3G11880, AT3G46110, AT3G03970, AT2G32040, CDF2, AT4G39820, AT1G63190, AT3G61500, AT4G09670, RLK1,
AT2G31620, AT4G28080, AT3G59540, AT5G38940, AT3G07510, AT4G16165, SKD1, AT5G44530, EXLA1, RSZ22a, AT2G16340, PKR2, AT2G01410, AT3G49040, AT3G56880, AT5G12340, AT5G67245, AT4G04340, FBH2, OS9, AT1G34640, AT1G77750, AT5G24206, TTN5, AT5G44450,
AT4G18720, MGDC, HA1, AT2G07120, RFR1, AT4G09630, AT2G21130, AT1G71870, MYB115, AT3G47250, AUG3, PAP12, FRS2, GTB1, AT3G27150, NEK3, AT4G14200, ETFBETA, AT4G03580, AT2G24970, AT5G27430, AT3G28680, AT1G21500, AT2G26120, AT5G30490,
GSR2, AT2G25370, AT1G66640, AT3G22440, MES9, PAF1, RIE1, AT5G53910, GRXS17, AT4G00005, AT3G45620, AT2G24290, AT1G63522, AT1G26460, AT5G35375, AT5G42955, AT2G18810, LARP1a, AT1G48900, AT1G35510, AT4G04190, AT3G56570, AT1G47765, AT1G36320, SCPL9,
SYP111, SPDS3, HSP81-3, GH3.4, FRA1, AT1G57760, GSTU26, AT1G51610, AT1G47640, AT5G17720, AT5G38170, CHR23, AT2G05250, AT2G25590, AT3G27090, AT3G30300, AIG1, AT2G24693, PAP15, AT5G48110, AT1G36380, AT2G04235, PLL4, PHR2, UMAMIT27,
AILP1, UXS3, AT1G77650, AT1G27540, AT1G53635, AT5G24830, AT2G42660, AT1G15385, AT5G27750, AT2G15610, AT3G58660, AT3G24530, CYP5, AT2G39000, ABCC12, TPR7, APT3, FAR8, NUB, AT2G28400, RHB1A, AT5G28690, AT5G53940, AT4G13730, FTSH8,
XRCC2, AT5G65685, AT2G31040, AT3G25430, AT5G37440, AIL6, AT1G06930, AT2G10608, AT4G22265, AT4G16200, AT5G35735, VPS11, AGL90, MRN1, AT2G41920, AT5G41400, ZFP4, FEZ, TPS21, ATGA2OX3, DREB2A, AT3G47530, AT5G53905, AT1G43610, ESE2,
CNGC19, ACLB-1, AT3G23040, RBL7, AT1G49260, AT3G27970, AT3G43240, AT3G50620, HAF01, AT2G14045, AT1G69060, AT2G17305, RABG3A, TPPH, AT2G10931, MRU1, AT2G04540, AT3G26750, AT4G04320, AT5G21105, AT1G33670, AT4G08025, UGT84B1, iqd17, AT1G48195,
AT2G47090, AT1G21830, AT3G42770, AT1G71950, KAT5, EMB3111, GATA27, AT5G44000, AT5G17010, CYC1BAT, AT2G30720, AT2G20110, AT3G04854, AT2G38995, AT3G43470, SCAMP3, AT4G36460, ATUBC2-1, CYP82C3, Phox1, AT5G46770, AT1G76110, AT3G50020, AT3G28850, AT3G18410,
AT2G30120, AT4G31680, CYP71B20, AT1G15620, AT3G27110, CRR7, AT3G32904, AT2G25052, AT1G61620, PDE331, FTM1, AT1G20070, AT1G52490, AT4G29640, AT4G18815, MEE56, WDL1, AT1G47915, AT2G17410, AT4G08455, AT5G50420, AT2G19440, AT1G58460, OST1, HOL1,
AT1G67890, AT1G71940, TLP6, AT1G32710, AT2G28330, AT5G44973, AT5G51300, AT3G18470, AT3G15380, AT3G25670, AT1G02650, CTF2B, BGLU1, GATL7, AT2G01050, AT2G04100, AT5G36240, AT2G04860, ENODL4, AT1G61688, SWEET1, NF-YC5, AT1G49150, BAP1, TPPD,
ABCC13, AT4G08485, AT1G54820, AT5G51740, AT2G22720, GRF13, PRMT4A, AT5G37010, AT1G67760, UBC25, AT3G49910, AT5G04347, XBAT35, PERK15, AT2G28370, AT3G13160, AT2G31862, ARA-2, AT3G51642, IMPA-7, AT3G62200, AT5G26850, AT1G66530, AT1G44080, scpl31,
MYB118, AT5G22791, AT1G34470, UMAMIT31, AT5G03180, AT4G31895, AT3G29305, LACS6, AT3G59020, AT4G19930, AT3G54570, AT5G64590, AT5G09462, CRK10, AT1G03210, AT4G35710, AT3G19240, TBL41, AT1G66540, AT3G49230, AT2G28401, ALN, LURE1.3, AT4G23840, VPS24.2,
AT2G16016, AT4G18570, AT3G47295, AT4G19950, AT3G52710, VGDH1, AT1G47485, AT3G02290, ERDL6, LCR47, AT1G35350, ACX5, AT1G31258, AT2G14290, ABCG25, AT3G28925, AT5G20450, MIR165a, AT2G06000, CAM6, AT1G63810, AT3G46960, TUBG1, AT5G62900, AT1G52110,
D6PK, AT4G33420, XPO1A, AT2G25697, AT5G53420, AT1G45000, AT5G55960, CCOAMT, AT4G05090, AT5G23110, AT2G10921, AT1G30470, LRL3, RR2, AT4G08460, ZAP1, AT4G01020, AT4G15820, AT2G23230, AT2G11271, MIR162a, NIR1, AT1G11660, CRK36, SRO3,
AT1G77580, AT3G06180, AT5G42591, AT3G32040, SK1, PSK6, AT4G27240, AT5G41300, AT1G54880, AT1G04790, CRK38, CPFTSY, AT3G17712, cPT1, PRT1, AT2G30670, AT2G27385, AT1G21930, CYP702A2, LURE1.1, MPC, AT3G27390, KRP2, AT3G23530, AT1G09480,
GSTF5, UMAMIT41, AT1G50660, AT1G02870, RH39, AT2G04034, AT4G13550, AT2G15220, AT4G04957, AT4G19940, XTH10, AT4G05460, AT3G24614, AT3G16020, ERF8, AT5G25000, AT4G08406, AT2G09795, FAR1, AT4G25940, AT3G15480, AT5G47250, SAP, AT1G51310, LCR29,
AT5G34780, ELF4-L2, CUE1, AT5G44860, bZIP42, AT2G07180, MAPKKK5, AT3G21465, CYP86A8, AT2G16030, AT5G39365, SC3, AT2G22930, ATK2, AT4G19400, PHS1, AT3G57890, MTO1, AT1G23037, UCC3, AT2G31218, AT1G60410, AT3G04732, AT1G13195, ATM1,
CRL, EMB2656, CYP86A4, LCR9, AT5G43790, KEA5, RTL1, EMB2754, SIP1A, AT3G48205, AT5G24190, AT3G62000, AT3G11680, IM, AT5G60730, AT1G17255, AT5G25840, AT2G22070, AT4G09775, AT3G48208, NAC13, ANNAT2, MYB65, SR1, AT2G10550,
EMB2761, AT5G38090, LCR63, AMT1;2, AT4G12650, AT5G27880, AT3G59340, AT3G48900, ZIP5, AT2G34590, AT1G50350, MMH-1, AT1G57780, AT5G36000, ORP2A, SUB1, WLIM1, AT1G55210, ABCG38, AT3G59080, AT5G35580, PRORP3, AT5G60330, AT3G28520, CYP71B6,
MAF1, AT2G30160, AT5G44260, AT2G03930, AT5G40155, AT1G22460, AT3G43583, RECQ4A, ATTPS6, AT5G66420, AT3G30380, PMR5, AT5G22870, AT5G37475, AT1G49330, AT3G42140, PFN2, AT1G53345, AT3G56750, AT4G08240, AGAL1, DEK1, ty2, AT5G66535, AT1G07580,
AT5G24130, AT3G53170, AT1G27220, MIR167c, AT1G51840, ABCG8, AT3G44783, AT5G61590, AT3G03580, AT5G35110, PTAC16, AT4G39760, LOS2, CBP60G, AT5G45190, AT5G44286, AT4G09060, HRS1, AT1G58070, SCPL43, HSFA8, LSM3B, AT1G57775, AT5G10560, RAD9,
ARFB1A, AT1G53050, AT5G48515, AT3G24508, LAC2, AT4G11770, AT5G09461, AT4G31980, BUB3.1, DD18, AT1G48490, CRK, SPC98, AT4G19645, AT5G35200, AT1G51200, AT5G58900, bZIP70, AT3G59650, AT1G68390, AT3G45320, AT4G23090, AGO5, CYP71A15, AT1G29080,
AT1G06090, AT3G27329, AT3G14480, AT3G52630, AT3G50580, AT1G69790, AT1G57777, AT3G32940, AT5G47730, AT1G21140, AT1G30870, AT3G05725, AT5G58830, AT5G38820, CYP96A4, AT2G47280, SRS8, AT5G25010, AT4G28480, AT3G50910, AAP5, AT5G22170, AT1G60890, AT5G41890, AT5G36300,
GLC, AT1G66450, DGK5, AT2G30100, AT1G55207, AT3G27630, EOL1, AT2G26680, AT1G65850, CPK23, AT4G24820, EIF3A, AT4G39860, SPL5, AT5G42660, BLH6, MSL10, ABF2, AT4G09150, AT2G14440, AT3G04850, AT3G29310, AT3G05260, MSL9, AT1G44820,
CYP718, AT5G42150, SERPIN1, AT1G56418, AT5G44440, MYB96, AT4G10910, AT2G14255, AT3G05950, AT1G24130, WIP3, AT3G09280, AT1G28310, AT1G33840, AT5G42640, AT2G24530, EDA1, P4H5, AT2G18140, AT4G27450, AT1G68250, AT2G04480, AT3G60650, ESL1, CSY2,
LCR34, AT3G49210, AT5G20560, AT4G32240, AT4G38640, AT5G20440, AT5G50370, AT5G35930, CYP71B17, CML11, AT5G35530, AGC2-1, PMAT1, AT5G03330, AT1G09470, AT2G01250, AT1G11112, EDA9, AT4G08530, AT5G26770, AT1G65990, AT1G72645, AT4G05140, AT5G45790, AT1G60400,
AT1G34770, AT2G14830, CBP20, AT4G07390, CIPK22, GAE4, CBL2, ALPHA-VPE, AT3G17160, AT4G08028, APRR6, AT1G43010, AT5G66530, ANX2, AT4G27885, HMGS, AT2G27590, SCRL6, ARLA1A, AT2G11462, AT1G51830, AT1G42525, AT5G67000, AAH, GPX8,
MIR830, CER4, BOA, UPS5, AT1G68280, CRY3, AT4G14420, AT1G44990, 4CL8, AT2G19010, AT5G40855, ARD4, AT1G70400, AT3G27640, AT3G17225, AT4G07380, LTPG1, AT5G33806, AT3G33187, AT4G33040, AT5G64250, AT1G49960, AT5G40700, AT3G48209, GIP1,
AT5G12350, ATN1, AT1G30700, AT5G45850, AT3G25960, LCR49, AGD4, hemb2, AT2G20210, FUT9, AT1G48610, AT5G50840, GSTU23, ARAC5, AT2G16900, AT5G11820, AT1G29640, AT1G30750, IBH1, DWA1, AT4G13360, ATG8B, CYP702A3, RAPTOR1, AT4G37880,
EMB2816, AT4G33640, ABCI8, AT1G04570, AT3G26000, CAD1, AT1G55280, AT1G51430, AT5G35605, M17, AT5G23212, ALDH11A3, PAP3, UGT72E3, ACD11, SAP7, GEK1, ESB1, AT1G73020, AHP1, AT1G66173, AT1G52320, DIT2.1, AT4G36420, AT4G13070,
AT1G57670, AT2G13547, AT3G25590, AT3G21960, NUP155, DRP3A, AT4G24950, LOG6, MSBP1, EXPA9, AT2G19320, AT2G16940, AT2G26230, bHLH34, AT2G22955, AT2G23960, AT5G26290, GLX2-5, GRF2, AT5G53900, AT2G24735, PAA2, AT5G25310, LTPG2, AT4G10110,
GSTF9, CPI1, BCA6, LAZ5, TIC, AT2G14850, AT1G55700, AT5G25950, VCL1, AT5G57100, LCR81, SHM6, AT1G50970, AT5G40545, CPK22, NIT1, AT3G24506, AT2G26500, AT4G28405, AT5G14370, AT4G21902, AT1G10730, AT3G12440, ATCTH, AT4G10450,
SCRL21, GLYR1, AT1G49980, AT2G23020, AT2G20230, AT5G61180, AT1G59725, LEC1, AT2G19870, RING, AT5G27820, AT4G22758, AT5G17570, CYP96A5, AT3G30820, ZF14, AT5G13130, IRE1A, AT5G40640, AAP2, AT3G57800, AT2G19400, AT1G53400, AT3G18770, AT5G09760,
GONST1, AT1G48070, AT1G25480, AT1G62290, AT3G29636, AT1G51890, AT2G16930, RTNLB13, AT3G61118, AT3G57160, AT2G34890, AT5G44520, SGF29b, AT1G35340, AT4G21660, AT5G22600, PRA1.H, AT3G25080, AT3G43670, AT1G58420, AT5G48310, AT4G10507, MYB39, AT2G40760, CIPK26,
AT5G59990, ACO3, AT5G38210, AT1G17330, AT5G27238, AT5G52850, AT5G26848, AT5G48570, AT4G08691, AUG7, CYP71B35, AT5G60320, AT5G37560, AT3G10200, AT2G15690, DR4, AT5G55560, CP1, AT5G42223, RGP4, NRPE3B, QUA1, SPH1, AIR9, AT5G60170,
AT1G77280, AT5G45510, AT1G67300, AT3G43660, ROP2, AT2G02780, BZO2H3, AT2G06002, APRR4, SUV2, ATPI4K ALPHA, AT5G15670, RR17, XRN2, AT2G33793, LHCB3, AT1G48040, WPP2, AT4G26310, NF-YB12, AT4G13160, AT3G59350, SDG21, SYN2, AT3G29070,
AT5G47160, LCR51, AT4G15056, AT1G61060, AT3G51950, AT2G42100, AT2G27180, CPSRP54, BZIP17, TK1a, AT1G50410, AT4G24060, AT5G37590, AT2G15830, AT3G18700, ESE3, AT5G27495, TS1, AT5G64342, FBD1, AT2G32310, COBL10, AT3G12040, AT5G50915, FIP37,
AT2G40520, AT1G66900, NSH5, AT2G30600, iqd9, ABCB27, AT1G08230, AT5G52610, MLP34, CPL1, AT2G24670, PI-4KBETA1, AT4G07515, PK1B, AT3G30320, AT1G71360, AT4G02690, CYP86A1, AT3G27700, PARVUS, PUM15, AT3G15536, AT5G26760, PSAL, AT2G12945,
AT5G27490, AT4G15790, RRC1, ABCA7, AT3G42160, NET1C, AT2G35410, SEH, AT2G42330, ABI1, RGXT2, AT5G35160, NAC100, SAC51, THO5, SK4, AT3G42630, AT1G35183, CYP71A22, AT5G41900, AT2G15760, AT1G36150, AT5G38590, OPT8, CRCK2,
AT5G08391, AT1G74820, AT4G30910, AT5G20885, CSN5B, CASP, AT5G39520, AT2G38695, AT2G05914, TRM33, AT3G49710, TPS5, HTB2, AT4G10613, MMD1, AT1G32690, PWD, AT2G31050, ATXR2, CHX15, RABA5b, AT2G04870, PUM10, scpl48, DAR4,
TUA1, AT3G21120, AT5G43930, AT3G13010, AT1G05540, LIL3:1, AT3G54070, G2484-1, AT3G20590, AT2G15555, CHL, AT4G39838, AT3G28990, AT2G18850, AT2G19880, AT5G35405, AT2G40745, AT4G13970, AT5G16030, AT3G27835, NRPE7, NIT2, MAK10, UBP1A, AT2G22600,
AT4G34920, bZIP43, SAR2, AT1G23300, PES1, SEC3B, TPS4, AT3G57280, LCR52, AT2G41120, AT2G42770, TPR3, AT5G64130, AT1G75150, pBRP2, IRX1, GTR2, AT1G68110, AT3G43220, AT3G09140, SPL7, AT1G49350, GH9B17, AT3G21980, AT4G36635,
RHA3B, AT4G19530, AT5G46200, RGL1, AT2G43371, AT5G24230, AT2G05812, AT5G13370, AT5G26250, AT5G62750, AT4G11230, EXO70H5, AT5G62300, GLIP1, AT1G56210, RSH3, ABCG24, TPS12, AT4G08690, AT2G16005, AT2G06020, AT3G11000, TSB2, AGL53, AT3G22070,
AT3G10195, AT3G28720, AT4G00420, HSD6, AT3G20030, AT2G14846, AT1G49450, AT3G62060, AT2G16710, AT3G59370, AT1G62780, RBL1, AT1G49420, AT3G21690, AT1G02952, SAC8, AT1G62790, CYP82C2, AT1G08220, AT1G03810, AT3G24760, AT1G31175, RD21A, AT1G78250, AT3G45850,
EB1a, AT1G10780, AT3G26445, SUC5, AT3G19340, AT5G42405, AT5G42420, AT1G62970, AT5G47260, SCD1, AT5G41970, DXR, AT5G44600, AT2G10537, AT2G44290, AT1G47830, AT3G03080, AT1G04900, AT1G24577, APK2B, AT4G12917, AT5G61100, AT2G03560, STP4, PIP2A,
AT3G15810, AT2G36540, NIT3, AT1G20735, CYCA3;4, GulLO2, AT5G33390, ALY4, AT5G28660, GATA1, AT1G65920, MT3, AT4G38380, AT1G76870, AT5G48655, ORP1D, AT5G19880, PRB1, DMC1, TRM11, AT1G69587, AT1G49010, AT2G24285, ERF110, AT5G37980,
NodGS, AT2G38630, LSM8, AT5G42530, AT1G28650, AT5G10730, AT4G39830, Tudor2, AT3G43880, EIN2, AT3G52800, AT2G15000, AT1G61890, INV-E, AT4G09770, AT1G06640, AT5G35430, AT5G38195, AT1G34020, CYP89A5, AT1G49560, AT2G27080, AT2G13363, AT3G10990, AT3G48790,
RBP47B, AT4G15040, AT1G54680, B73, MYB73, AT3G28940, AT3G60238, AT5G38930, AT5G23540, AT2G04360, WRKY3, AT5G11412, PDE135, SINAT2, AT5G10946, AT2G23680, AT1G19040, AHG1, AT1G33530, AT4G37520, AT3G03000, AT5G38540, AT2G23530, AT4G10140, PTB1,
NANA, DRB2, AT3G44718, AT4G13620, AT1G51870, AT2G25350, NF-YB8, AT5G13770, AT3G58560, OTP51, ATSIK, AT5G67050, AT5G37474, DEAR3, IP5PI, scpl20, AT3G45310, AT2G44940, PUM8, AT3G50990, AT1G33080, ILL6, UBP4, AT3G27950, VAMP726,
AT4G10290, RAP2.4, AT5G22960, PRR9, SPR1, KINESIN-13A, HB5, DCL4, AT5G28740, AGL57, AT5G26970, AT3G26250, AT5G38460, AT5G27220, CDC45, PIT1, CYT1, SK20, AT1G26799, AT1G69420, ERH3, CIPK18, AT5G50780, AT3G44700, AT5G48510,
AT5G59790, AT5G35570, AT3G28510, AT1G06925, FBW2, AT4G16530, TET14, AT5G44820, AT4G01925, GLR2.5, AT1G70770, PIP2E, AT4G07675, PCFS4, GAI, AT4G24590, AT5G25020, UBC4, DL1, IAA16, AT3G12900, SUS1, AT5G19240, AT5G39220, ABAP1,
AT5G41390, AT5G17630, AT3G24780, AT4G37190, LOG1, KAS III, AT4G34588, AT5G51845, AT2G13665, AT4G14370, SYP31, EXO70D1, AT5G43420, AT3G25210, AT4G11400, AT1G75160, ILR3, AGL34, AT4G31196, AT1G33810, AT5G64343, AT1G34570, AT4G18650, AT3G52990, AT5G19172,
VIM5, AT4G00960, HMA5, MPK14, AT1G09060, AT2G14520, ASG5, ERD4, AT1G36020, AT3G22800, AT4G22090, ELP6, BZIP9, AT5G48595, XGD1, AT5G59770, MIS12, AT2G28780, PDF1A, PUR7, AT1G21864, MBD3, AT1G45010, AGL95, HIRA,
AT5G17590, AT1G18830, TLP18.3, WIT2, AT2G35390, ICL, MKK9, AT4G04775, SYP32, AT5G02420, AT5G41580, RAD4, AT5G39090, ACA10, AT1G52450, MIR868, AT1G35780, UPI, AT3G28880, PG2, AT1G50325, TPX1, AT5G06830, AT5G51195, AT5G47510,
AT5G52140, AT1G69550, NHD1, AT4G19500, CYP71B25, AT3G27240, AT1G63840, AT5G30495, LCR1, EXO70E1, AT4G16460, CDPK2, AT1G30780, XT2, BRG1, AT1G31540, AT1G64300, AT5G17795, PSS1, AT1G14640, AT2G03350, ASA2, AT3G27968, AT1G24480, RUG3,
FUT11, AT5G59540, AT5G38180, AT1G32740, EML2, RAP2.9, PP2-B14, AT5G37940, AT3G03510, AT5G11960, AT2G25480, AT2G23840, AT2G23540, CRK39, AT2G47020, AT3G22436, AT2G18940, TSB1, PR1, AT4G25020, AT3G51644, SOS2, AT3G42860, AT5G14500, 4CL3,
PGSIP4, AT2G03955, AT4G12900, RGP1, UVH3, AT4G03635, CYCA1;1, AT2G17850, AT5G20460, CYP72A14, AT1G36100, AT4G24973, TOP1BETA, CPK13, AT2G28010, RLP9, LAG1, AT5G44283, AT4G32020, ASE1, AT2G05910, AGO2, CDKC;1, AO1, AT3G13686,
OFP18, AT5G35370, AT1G72140, ANL2, AT1G61667, AT5G24210, AT4G02480, CID8, AT1G53200, AT5G35995, AT4G31875, AT5G22355, DML2, AT1G52050, AT5G58370, DWA3, AT3G62190, AT1G35170, AT5G28960, AT5G62800, EIF2, FLP, ARAC1, HCD1, HCF164,
AT3G25200, WEE1, DL1E, PLE, AT2G21840, AT5G21130, GALK, AT1G29120, AT4G37290, AT1G24485, AT2G05632, AT2G29060, AT5G42330, BSL1, SESA2, AT5G17350, HY2, AT4G20480, AT3G44160, AT3G27473, AT1G35400, AT2G21930, ICK3, AT5G37030, MYC3,
ckl12, AT4G18440, DPBF2, AT1G67340, OFP8, AT1G31520, AT5G18700, AT4G10520, AT1G44130, AT1G13607, UMAMIT29, ROPGEF13, VAMP721, AT2G21520, AT4G16195, AT5G43000, AT1G25300, AT5G46910, ORG4, MOS1, AT1G61330, FBA6, AT4G20830, AT2G11005, AT1G67120,
AT2G23090, AT3G60972, MEKK1, UGT75B2, AT3G19230, AT3G26240, AT5G26840, AT5G47900, WCRKC2, AT5G60800, SPP1, AT3G55677, AT5G06050, AT1G60110, AT5G64341, AT1G27120, AT2G29910, CSLD6, HAP13, NAS4, CYP90D1, MEE11, PLA2-BETA, AT1G20360, RBCS2B,
AT4G31290, AT3G24615, AT4G04925, AT4G22900
